Organism: Candida albicans SC5314
Source: Gene Ontology annotations
Aspect: cellular component
Evidence codes: IBA biological aspect of ancestor

Genes annotated directly (3):
- PEX12 (ubiquitin-protein ligase peroxin 12): part of, IBA
- PEX13 (peroxin): part of, IBA
- PEX14 (Pex14p): part of, IBA

GO term: peroxisomal importomer complex
A protein complex responsible for transporting proteins into the peroxisomal matrix. An example of this complex is Pex14 found in S. cerevisae which has 9 core components and 12 transient interaction partners.
Identifier: GO:1990429
Synonyms: peroxisomal import pore; peroxisomal protein import machinery
Parent terms: is a transporter complex
